# PMC10380946__F3

Organism: Homo sapiens
Source: Harmonizome dataset PFOCR Pathway Figure Associations 2024
Set type: pathway
Association: protein-pathway associations extracted from figures in published literature
Measurement: association by literature curation

Involvement of Polyunsaturated Fatty Acids in Apoptosis Mechanisms and Their Implications in Cancer (Pathway Figure Optical Character Recognition, )

Genes (14):
ABCA1, ABO, ADORA1, APAF1, BAD, BAX, BID, EGFR, FADD, FAS, MTOR, TRADD, TRAF2, XIAP

Study: PMC10380946
Link: https://pfocr.wikipathways.org/figures/PMC10380946__F3.html
